Organism: Homo sapiens
Source: Harmonizome

ganglioside binding: CLIP3
  Interacting selectively and non-covalently with a ganglioside, a ceramide oligosaccharide carrying in addition to other sugar residues, one or more sialic acid residues. (Gene Ontology, GO_0035594)
pheromone binding: LCN9
  Interacting selectively and non-covalently with a pheromone, a substance, or characteristic mixture of substances, that is secreted and released by an organism and detected by a second organism of the same or a closely related species, in which it causes a specific reaction, such as a definite behavioral reaction or a developmental process. (Gene Ontology, GO_0005550)
iga binding: AMBP, FCAR, JCHAIN
  Interacting selectively and non-covalently with an immunoglobulin of an IgA isotype. (Gene Ontology, GO_0019862)
interleukin-17 binding: IL12A
  Interacting selectively and non-covalently with any member of the interleukin-17 family of cytokines. (Gene Ontology, GO_0019975)
disaccharide binding: LGALS1, LGALS12, LGALS16
  Interacting selectively and non-covalently with any disaccharide. Disaccharides are sugars composed of two monosaccharide units. (Gene Ontology, GO_0048030)
diazepam binding: HTT
  Interacting selectively and non-covalently with diazepam, one of the most widely used benzodiazepine drugs. It is used as an anti-anxiety-hypnotic agent and has the proprietary name Valium. (Gene Ontology, GO_0050809)
cd27 receptor binding: SIVA1
  Interacting selectively and non-covalently with a CD27, a receptor found on the surface of T cells and some B cells and NK cells. (Gene Ontology, GO_0005175)
fc-gamma receptor i complex binding: FGR, FLNA
  Interacting selectively and non-covalently with one or more specific sites on the Fc-gamma receptor I complex. The complex functions primarily as an activating receptor for IgG. (Gene Ontology, GO_0034988)
ghrelin receptor binding: GHRL
  Interacting selectively and non-covalently with a ghrelin receptor. (Gene Ontology, GO_0031768)
cyclic-di-gmp binding: STING1
  Interacting selectively and non-covalently with cyclic-di-GMP, cyclic dimeric guanosine monophosphate. (Gene Ontology, GO_0035438)
enterobactin transporter activity: ASIC3
  Enables the directed movement of the siderochrome enterochelin, a cyclic trimer of 2, 3 dihydroxybenzoylserine into, out of or within a cell, or between cells. (Gene Ontology, GO_0042931)
interleukin-18 binding: IL18BP
  Interacting selectively and non-covalently with interleukin-18. (Gene Ontology, GO_0042007)
interleukin-20 binding: IL20RA, IL20RB, IL22RA1
  Interacting selectively and non-covalently with interleukin-20. (Gene Ontology, GO_0042015)
x11-like protein binding: CLSTN1
  Interacting selectively and non-covalently with X11-like protein, a neuron-specific adaptor protein. (Gene Ontology, GO_0042988)
double-stranded telomeric dna binding: PURA, TERF1, TERF2, XRCC5, XRCC6
  Interacting selectively and non-covalently with double-stranded telomere-associated DNA. (Gene Ontology, GO_0003691)
platelet-activating factor acetyltransferase activity: PAFAH1B2, PAFAH1B3
  Catalysis of the reaction: 1-radyl-2-acyl-sn-glycero-3-phospholipid + 1-alkyl-2-acetyl-sn-glycero-3-phosphocholine = 1-alkyl-2-lyso-sn-glycero-3-phosphocholine + 1-radyl-2-acetyl-sn-glycero-3-phospholipid. (Gene Ontology, GO_0047179)
cardiolipin binding: ATP8B1, STOML2
  Interacting selectively and non-covalently with cardiolipin. (Gene Ontology, GO_1901612)
metallochaperone activity: ATOX1, ATP7A, COX17, FXN, PARK7
  Assists in the delivery of metal ions to target proteins or compartments. (Gene Ontology, GO_0016530)
arginine binding: NOS1, NOS2, NOS3, RARS1
  Interacting selectively and non-covalently with 2-amino-5-(carbamimidamido)pentanoic acid. (Gene Ontology, GO_0034618)
troponin t binding: TNNC1, TNNI2, TNNI3, TNNT1
  Interacting selectively and non-covalently with troponin T, the tropomyosin-binding subunit of the troponin complex. (Gene Ontology, GO_0031014)
d5 dopamine receptor binding: GNA12, GNA13, PPP1R1B
  Interacting selectively and non-covalently with a D5 dopamine receptor. (Gene Ontology, GO_0031752)
geranyltranstransferase activity: FDPS, GGPS1
  Catalysis of the reaction: geranyl diphosphate + isopentenyl diphosphate = 2-trans,6-trans-farnesyl diphosphate + diphosphate. (Gene Ontology, GO_0004337)
lithocholic acid binding: VDR
  Interacting selectively and non-covalently with lithocholic acid. (Gene Ontology, GO_1902121)
t cell receptor binding: ADD1, CD3E, CD3G, DOCK2, EPS8L1, FYN
  Interacting selectively and non-covalently with a T cell receptor, the antigen-recognizing receptor on the surface of T cells. (Gene Ontology, GO_0042608)
molybdopterin cofactor binding: AOX1, MTARC1, MTARC2, SUOX, XDH
  Interacting selectively and non-covalently with the molybdopterin cofactor (Moco), essential for the catalytic activity of some enzymes, e.g. sulfite oxidase, xanthine dehydrogenase, and aldehyde oxidase. The cofactor consists of a mononuclear molybdenum (Mo-molybdopterin) or tungsten ion (W-molybdopterin) coordinated by one or two molybdopterin ligands. (Gene Ontology, GO_0043546)
xtp binding: NUDT16
  Interacting selectively and non-covalently with XTP. (Gene Ontology, GO_1901640)
ffat motif binding: VAPA, VAPB
  Interacting selectively and non-covalently with the FFAT motif, a short motif containing diphenylalanine in an acidic tract that targets proteins to the cytosolic surface of the ER and to the nuclear membrane by binding directly to members of the VAP (VAMP-associated protein) protein family. (Gene Ontology, GO_0033149)
arylesterase activity: APMAP, CA1, CA2, PON1, PON2, PON3
  Catalysis of the reaction: a phenyl acetate + H2O = a phenol + acetate. (Gene Ontology, GO_0004064)
guanyl deoxyribonucleotide binding: SAMHD1
  Interacting selectively and non-covalently with a guanyl deoxyribonucleotide, any compound consisting of guanosine esterified with (ortho)phosphate or an oligophosphate at any hydroxyl group on the deoxyribose moiety. (Gene Ontology, GO_0032560)
interferon receptor activity: IFNAR1, IFNAR2, IFNGR1, IFNGR2, IL22RA1
  Combining with an interferon and transmitting the signal from one side of the membrane to the other to initiate a change in cell activity. (Gene Ontology, GO_0004904)

Collection: GO Molecular Function Annotations 2015
